Organism: Caenorhabditis elegans
Source: WormEnrichr library GO Biological Process AutoRIF Predicted zscore
Set type: genes predicted for the term from their co-expression with genes already linked to it

Genes (200):
prom-1 gras-1 mfsd-13.1 rpt-1 sel-11 tbx-36 B0207.6 hrpk-1 R02F2.4 glp-1 algn-9 F56D1.1 K08E4.3 B0261.7 fbxa-215 mina-1 T12G3.6 cchl-1 cpg-1 fbxa-170 nmrk-1 pst-1 mip-1 spn-4 rab-6.1
air-1 gldi-5 ucp-4 memi-1 aka-1 cgh-1 ppm-1.A ima-1 W05F2.3 srdf-3 daf-41 T13F2.6 B0035.3 cey-3 nstp-10 hyl-1 eif-2A rml-1 C05C10.5 szy-4 mex-5 ran-4 C01G8.1 C16C10.1 vacl-14
gly-20 mel-26 nra-2 F33G12.3 fem-3 puf-11 egg-3 puf-3 sqv-7 F35C11.5 cpn-1 F30F8.9 ZK616.5 Y37H2A.12 pigc-1 F11A10.5 rpn-5 pos-1 Y18D10A.11 W02D9.4 F18A1.7 D2023.6 mex-6 rbg-3 cogc-5
gyg-2 ugtp-1 pzf-1 ZK1236.1 abi-1 W08F4.3 gen-1 puf-7 hop-1 dvc-1 zif-1 pgm-3 mspn-1 C04B4.2 C14B1.2 cey-2 T22D1.5 C16C8.12 T09B9.1 cdc-48.1 C36A4.4 gna-2 T01C3.3 pbs-4 C17G10.1
pgap-1 C27F2.9 hxk-1 gon-14 skr-17 cpb-3 cup-15 zipt-7.1 tag-340 tbc-3 dhhc-6 him-3 cyb-2.2 zipt-11 ptr-2 K08F4.3 C48B4.11 ctns-1 F56C9.3 xrep-4 wdr-4 mjl-1 nish-1 vpr-1 swah-1
rad-54.L usip-1 pfn-1 mogs-1 uba-1 erfa-3 F55A11.7 him-8 acl-3 meg-1 mom-2 rmd-1 daz-1 app-1 klc-1 cpna-3 T09B4.2 C55B7.11 C48B4.9 ZK546.2 Y66D12A.16 neg-1 tdc-1 trcs-1 cyb-2.1
pup-2 zyg-11 C47E12.2 erl-1 ntp-1 H27A22.1 memi-3 W06B4.1 rde-3 C50E3.5 C27C12.3 lotr-1 R04D3.3 gld-3 dab-1 puf-6 cdc-25.1 T21B10.4 pie-1 oops-1 picc-1 F02E8.4 ima-2 lsl-1 hrdl-1
ent-5 vha-18 inx-14 puf-5 pdp-1 K04F10.3 dhs-22 enol-1 K07H8.2 C30F12.2 ran-3 ZK973.1 wago-1 R06C7.2 aos-1 bath-30 K09E3.7 oma-2 coq-5 F07H5.10 marc-3 cgt-3 har-2 hpo-40 deps-1

Gene list: sulfate transport (GO:0008272)
